Organism: Homo sapiens
Source: Gene Ontology annotations
Aspect: biological process
Evidence codes: IEA electronic annotation; IEP expression pattern

Genes annotated directly (3):
- DUSP6 (dual specificity phosphatase 6): involved in, IEP PMID:10846176
- GCLC (glutamate-cysteine ligase catalytic subunit): involved in, IEA
- GCLM (glutamate-cysteine ligase modifier subunit): involved in, IEA

Further genes annotated to more specific terms (4):
- ATG5 (autophagy related 5)
- ATM (ATM serine/threonine kinase)
- DDIT3 (DNA damage inducible transcript 3)
- STOX1 (storkhead box 1)

GO term: response to nitrosative stress
Any process that results in a change in state or activity of a cell or an organism (in terms of movement, secretion, enzyme production, gene expression, etc.) as a result of a nitrosative stress stimulus. Nitrosative stress is a state often resulting from exposure to high levels of nitric oxide (NO) or the highly reactive oxidant peroxynitrite, which is produced following interaction of NO with superoxide anions.
Identifier: GO:0051409
Parent terms: is a response to stress
Child terms with annotated genes: cellular response to nitrosative stress (4)
